# FCERI mediated NF-kB activation

Organism: Homo sapiens
Source: Harmonizome dataset Reactome Pathways 2024
Set type: pathway
Association: protein-pathway associations from curated pathways
Measurement: association by literature curation

Genes (72):
- ADRM1 (ADRM1 26S proteasome ubiquitin receptor)
- BCL10 (BCL10 immune signaling adaptor)
- BTRC (beta-transducin repeat containing E3 ubiquitin protein ligase)
- CARD11 (caspase recruitment domain family member 11)
- CDC34 (cell division cycle 34, ubiquitin conjugating enzyme)
- CHUK (component of inhibitor of nuclear factor kappa B kinase complex)
- CUL1 (cullin 1)
- FBXW11 (F-box and WD repeat domain containing 11)
- FCER1A (Fc epsilon receptor Ia)
- FCER1G (Fc epsilon receptor Ig)
- IGH (immunoglobulin heavy locus)
- IGL (immunoglobulin lambda locus)
- IGLL5 (immunoglobulin lambda like polypeptide 5)
- IKBKB (inhibitor of nuclear factor kappa B kinase subunit beta)
- IKBKG (inhibitor of nuclear factor kappa B kinase regulatory subunit gamma)
- LOC102723407 (immunoglobulin heavy variable 4-38-2-like)
- LYN (LYN proto-oncogene, Src family tyrosine kinase)
- MALT1 (MALT1 paracaspase)
- MAP3K7 (mitogen-activated protein kinase kinase kinase 7)
- MS4A2 (membrane spanning 4-domains A2)
- NFKB1 (nuclear factor kappa B subunit 1)
- NFKBIA (NFKB inhibitor alpha)
- PDPK1 (3-phosphoinositide dependent protein kinase 1)
- PRKCQ (protein kinase C theta)
- PSMA1 (proteasome 20S subunit alpha 1)
- PSMA2 (proteasome 20S subunit alpha 2)
- PSMA3 (proteasome 20S subunit alpha 3)
- PSMA4 (proteasome 20S subunit alpha 4)
- PSMA5 (proteasome 20S subunit alpha 5)
- PSMA6 (proteasome 20S subunit alpha 6)
- PSMA7 (proteasome 20S subunit alpha 7)
- PSMB1 (proteasome 20S subunit beta 1)
- PSMB2 (proteasome 20S subunit beta 2)
- PSMB3 (proteasome 20S subunit beta 3)
- PSMB4 (proteasome 20S subunit beta 4)
- PSMB5 (proteasome 20S subunit beta 5)
- PSMB6 (proteasome 20S subunit beta 6)
- PSMB7 (proteasome 20S subunit beta 7)
- PSMC1 (proteasome 26S subunit, ATPase 1)
- PSMC2 (proteasome 26S subunit, ATPase 2)
- PSMC3 (proteasome 26S subunit, ATPase 3)
- PSMC4 (proteasome 26S subunit, ATPase 4)
- PSMC5 (proteasome 26S subunit, ATPase 5)
- PSMC6 (proteasome 26S subunit, ATPase 6)
- PSMD1 (proteasome 26S subunit, non-ATPase 1)
- PSMD11 (proteasome 26S subunit, non-ATPase 11)
- PSMD12 (proteasome 26S subunit, non-ATPase 12)
- PSMD13 (proteasome 26S subunit, non-ATPase 13)
- PSMD14 (proteasome 26S subunit, non-ATPase 14)
- PSMD2 (proteasome 26S subunit ubiquitin receptor, non-ATPase 2)
- PSMD3 (proteasome 26S subunit, non-ATPase 3)
- PSMD6 (proteasome 26S subunit, non-ATPase 6)
- PSMD7 (proteasome 26S subunit, non-ATPase 7)
- PSMD8 (proteasome 26S subunit, non-ATPase 8)
- RASGRP1 (RAS guanyl releasing protein 1)
- RASGRP2 (RAS guanyl releasing protein 2)
- RASGRP4 (RAS guanyl releasing protein 4)
- RELA (RELA proto-oncogene, NF-kB subunit)
- RPS27A (ribosomal protein S27a)
- SEM1 (SEM1 26S proteasome subunit)
- SKP1 (S-phase kinase associated protein 1)
- TAB1 (TGF-beta activated kinase 1 (MAP3K7) binding protein 1)
- TAB2 (TGF-beta activated kinase 1 (MAP3K7) binding protein 2)
- TAB3 (TGF-beta activated kinase 1 (MAP3K7) binding protein 3)
- TRAF6 (TNF receptor associated factor 6)
- UBA52 (ubiquitin A-52 residue ribosomal protein fusion product 1)
- UBB (ubiquitin B)
- UBC (ubiquitin C)
- UBE2D1 (ubiquitin conjugating enzyme E2 D1)
- UBE2D2 (ubiquitin conjugating enzyme E2 D2)
- UBE2N (ubiquitin conjugating enzyme E2 N)
- UBE2V1 (ubiquitin conjugating enzyme E2 V1)

Link: https://reactome.org/PathwayBrowser/#/R-HSA-2871837
